Relations of Homo sapiens NAALAD2 in curated interaction databases, through Pathway Commons

NAALAD2 interacts with CD81 (IntAct) [PMID 32900848]; CIDEB (IntAct/BioGRID) [PMID 32296183]; CLEC12B (BioGRID) [PMID 33961781]; FOLH1 (BioGRID) [PMID 33961781]; GGT7 (IntAct/BioGRID) [PMID 28514442, 33961781]; NAALADL2 (IntAct/BioGRID) [PMID 26186194, 28514442, 33961781]; PLCD4 (HPRD) [PMID 16189514]; RAN (HPRD) [PMID 11809816]; RHBDD2 (IntAct/BioGRID) [PMID 32296183]; RPL12 (HPRD) [PMID 11809816]; SCGB1D4 (IntAct/BioGRID) [PMID 28514442, 33961781]; SCGB2A2 (BioGRID) [PMID 33961781]; SMIM1 (IntAct/BioGRID) [PMID 32296183]; SPCS1 (BioGRID) [PMID 32296183, 33961781]; TMEM30B (IntAct/BioGRID) [PMID 28514442, 33961781]; TRAF2 (HPRD) [PMID 16189514]; UBE2E3 (HPRD) [PMID 11809816]; WFS1 (IntAct) [PMID 32814053].